microRNA set: Dll1
Species: Mus musculus
Database: miEAA, NPInter mature

microRNAs (18):
- mmu-miR-6353
- mmu-miR-322-3p
- mmu-miR-16-1-3p
- mmu-miR-195a-5p
- mmu-miR-15a-3p
- mmu-miR-1907
- mmu-miR-1906
- mmu-miR-6419
- mmu-miR-343
- mmu-miR-31-5p
- mmu-miR-15b-3p
- mmu-miR-490-3p
- mmu-miR-107-3p
- mmu-miR-103-3p
- mmu-miR-6342
- mmu-miR-195b
- mmu-miR-497a-5p
- mmu-miR-6240
